Breast - Fibroblasts (cell type enriched in tissue)
Homo sapiens, Human Protein Atlas

Genes (217):
ABHD14A, ABI3BP, ADAM33, ADAMTS3, ADAMTSL1, ADCY2, ADD1, ADD3, ADGRA2, AEBP1, AHNAK2, AKNAD1, ALDH1A1, ALDH1L2, ANGPTL1, ANKRD33B, ARHGAP1, ATP8B2, B3GNT9, BCHE, BHLHE22, BICC1, BMP4, BNC2, C12orf75,
C14orf132, C6orf89, CALHM2, CCDC80, CD276, CDK15, CHRD, CHST14, CILP, CMTM3, COL14A1, COL1A1, COL1A2, COL5A1, COL6A1, COL6A2, CORO2B, CPE, CPEB1, CPQ, CRTAP, CTSH, CTSK, CTSO, CYBRD1,
DBN1, DCLK1, DCN, DISP1, DNM1, DPYSL3, DZIP1, ECM2, EFEMP1, EFEMP2, EID1, EXT2, F10, FAM180A, FAT4, FBLN1, FBLN5, FBLN7, FBXL7, FGFR1, FKBP10, FKBP7, FKBP9, FMOD, FN1,
FOXF2, FXYD1, GALNT12, GAS1, GAS6, GAS7, GBA1, GDF10, GDF6, GLG1, GLMP, GLT8D1, GPNMB, GPX8, GRIA3, GRID1, GSC, GSDME, GXYLT2, HAND2, HDAC4, HEXB, HOXC6, HPD, HTRA1,
IFFO1, IGFBP6, IL16, IL17D, ISLR, JAZF1, KCNA6, KCNJ12, KIAA0930, LAMP1, LHFPL6, LPAR1, LRFN5, LSAMP, LTBP1, LTBP4, LUM, MAF, MAFB, MAMDC2, MAN1C1, MAN2B2, MAP1A, MASP1, MEIS1,
MFAP2, MFAP4, MITF, MMP27, MN1, MORF4L1, MRC2, MRO, MXRA8, NBL1, NOVA1, NPR2, NT5E, NTN1, OAF, OGN, OLFML1, OLFML3, OMD, OSR2, PAM, PAPLN, PARD3B, PCDHB11, PCDHB12,
PCDHGC3, PCOLCE, PDCD1LG2, PDGFRA, PDGFRL, PDLIM2, PDZRN3, PHF19, PIGT, PLBD1, PLCL2, PLD3, PODN, POGLUT3, PRDM6, PRDM8, PSAP, PTGFR, PTPRD, RAB34, RAB44, RECK, RFX8, RIMS4, RUNX1T1,
S100A4, S1PR2, SCARA5, SDF4, SFRP2, SFRP4, SGCD, SHC3, SLC1A7, SLIT2, SLIT3, SMOC2, SNX2, SNX21, SNX29, SORCS2, SPON2, SSC5D, ST3GAL4, ST3GAL5, STK32A, TENT5A, TIMP2, TMEM109, TMEM119,
TMEM176B, TMEM200A, TMEM248, TMEM43, TNXB, TOR1AIP1, TPSAB1, TPST1, TRIO, TXNDC15, UST, VKORC1, VPS35L, WIPF1, ZDHHC7, ZFHX4, ZNF385B
